RBM14 (RNA binding motif protein 14)
Homo sapiens, RegNetwork

Targets (6):
EP300, NCOA6, PARP1, QKI, TARBP2, XRCC5
